Gene list: Pneumococcal Infections
Species: Homo sapiens
Database: Enrichr library PhenGenI Association 2021
Set type: genes mapped to variants associated with a trait
Resource: https://www.ncbi.nlm.nih.gov/gap/phegeni

Genes (11):
CCN4, CDH9, CFAP92, DOCK2, DOCK7, LAMB4, MSNP1, OR6P1, RBMX2P4, RPL26P21, SIAH3
